lung non-small cell carcinoma
Homo sapiens, Alliance of Genome Resources disease annotations

A lung carcinoma that is characterized as any type of epithelial lung cancer other than small cell lung carcinoma.

Identifier: DOID:3908
Synonyms: non-small cell lung cancer; nonsmall cell lung cancer; non-small-cell lung carcinomas; NSCLC
Parent terms: is a bronchus carcinoma; is a lung carcinoma
Child terms with annotated genes: lung non-squamous non-small cell carcinoma (1); lung squamous cell carcinoma (61); lung adenocarcinoma (155); lung large cell carcinoma (4)
Evidence codes: IAGP association of genotype and phenotype; IDA direct assay; IEA electronic annotation; IEP expression pattern; IGI genetic interaction; IMP mutant phenotype

Associated genes (288):
- PDPK1: marker, IEP PMID:25064732
- CASP9: implicated, IAGP PMID:20661084; IAGP PMID:17285546 | marker, IEP PMID:20972334; IEP PMID:16231180
- DNMT1: implicated, IMP PMID:32211850 | marker, IEP PMID:32211850
- LEP: marker, IEP PMID:19033693
- LAMB3: marker, IEP PMID:10964684
- CDKN2B: implicated, IDA PMID:11445839
- MIR31: marker, IEP PMID:27777637
- RAD52: implicated, IAGP PMID:32401173
- JAK2 (Janus kinase 2): implicated, IMP PMID:21325979; IMP PMID:25869210
- IKZF3: marker, IEP PMID:24823637
- CDH13: implicated, IDA PMID:11389090
- RASSF5: marker, IEP PMID:20434789
- JAK1: implicated, IDA PMID:28989534
- MICA: marker, IEP PMID:23935919
- LAMC2: marker, IEP PMID:10964684; IEP PMID:26180921
- FBXO11: implicated, IDA PMID:31778188
- ICAM1: marker, IEP PMID:19949019
- CHRNA5 (cholinergic receptor nicotinic alpha 5 subunit): implicated, IAGP PMID:27050379
- KDM3B: marker, IEP PMID:18975135
- PTGES: marker, IEP PMID:20592629
- MCL1 (MCL1 apoptosis regulator, BCL2 family member): implicated, IAGP PMID:27264345 | marker, IEP PMID:29567880; IEP PMID:32276600
- STIM1: marker, IEP PMID:32184656
- WRAP53: marker, IEP PMID:31281482 | implicated, IDA PMID:30344734
- CHRNA3: implicated, IGI PMID:21747048; IAGP PMID:22722785
- ACKR1: marker, IEP PMID:15214968
- PRKAA1: marker, IEP PMID:23632475
- MIR381: implicated, IMP PMID:29287202
- FH: implicated, IAGP PMID:25576295
- HDAC3: implicated, IMP PMID:24482232
- SDHC: implicated, IAGP PMID:25576295
- ITGB3 (integrin subunit beta 3): marker, IEP PMID:19386436
- FRZB: implicated, IDA PMID:27623992
- CDA: implicated, IAGP PMID:18347182
- SLC3A2: implicated, IAGP PMID:24782339 | marker, IEP PMID:25084765; IEP PMID:22110199
- NQO1: implicated, IAGP PMID:19596483; IAGP PMID:21479364
- EPAS1: implicated, IDA PMID:21812995
- IRF1 (interferon regulatory factor 1): implicated, IAGP PMID:10395927
- L1CAM: marker, IEP PMID:22307136
- HTRA1: marker, IEP PMID:32878625
- HNRNPA1: marker, IEP PMID:20716340
- FOSL2: marker, IEP PMID:25375657
- IL7: marker, IEP PMID:21159243
- CHRNB4: implicated, IDA PMID:25172267
- TUBB4B: implicated via orthology, IEA based on TUB2 (Sce)
- CA9: implicated, IGI PMID:23910904
- TUBB4A: implicated via orthology, IEA based on TUB2 (Sce)
- TET2: implicated, IAGP PMID:32554069
- MIR136: implicated, IMP PMID:34556984 | marker, IEP PMID:31059060
- GC: implicated, IAGP PMID:27669215
- IL1A: implicated, IAGP PMID:19505916
- ERCC5: implicated, IAGP PMID:24782167; IAGP PMID:28924235
- NF2: marker, IEP PMID:21743150
- SRSF2: marker, IEP PMID:23071587
- MIF: marker, IEP PMID:12576459
- MIR107: marker, IEP PMID:30280776
- ABCC2 (ATP binding cassette subfamily C member 2): implicated, IAGP PMID:17534875
- PLCG1 (phospholipase C gamma 1): implicated, IMP PMID:33928024
- AXIN1: marker, IEP PMID:19735876
- AGER: marker, IEP PMID:15539404
- MIR222: marker, IEP PMID:24955421; IEP PMID:30233216
- THBD: marker, IEP PMID:20607726
- TUBB2A: implicated via orthology, IEA based on TUB2 (Sce)
- ERCC6: implicated, IAGP PMID:28924235
- TNFRSF1A: implicated, IAGP PMID:20422457 | marker, IEP PMID:20824709
- ERCC3: implicated, IAGP PMID:25069034
- NR3C1: marker, IEP PMID:16806572
- FAP: marker, IEP PMID:29415055
- DDR2: marker, IEP PMID:17299390
- SOX30: marker, IEP PMID:32443323
- TUBB3: implicated via orthology, IEA based on TUB2 (Sce)
- RRM1: marker, IEP PMID:19002265
- CTTN (cortactin): marker, IEP PMID:29986736; IEP PMID:23702379
- RXRG: implicated, IDA PMID:20113835
- NFKB1: marker, IEP PMID:17899287 | implicated, IAGP PMID:26221384
- FOXA1: marker, IEP PMID:26658322; IEP PMID:26909612
- EIF4EBP1: marker, IEP PMID:23632475
- CCND1: implicated, IAGP PMID:16406195; IAGP PMID:9462706 | marker, IEP PMID:18715616; IEP PMID:26055143
- SOX4: marker, IEP PMID:16052521
- ERCC2: implicated, IAGP PMID:25596702; IAGP PMID:28924235
- IREB2: marker, IEP PMID:28404645
- DAB2IP: marker, IEP PMID:31849482
- CTDSPL: marker, IEP PMID:22491060
- IL1RN: implicated, IAGP PMID:16126303
- SERPINF1: marker, IEP PMID:20230924
- RARB: implicated, IDA PMID:23599765; IDA PMID:18349282
- NSD2: implicated, IMP PMID:34551195; IGI PMID:34551195 | marker, IEP PMID:34551195
- TUBB2B: implicated via orthology, IEA based on TUB2 (Sce)
- PRKCB: implicated, IDA PMID:28422739
- PREX2: marker, IEP PMID:31711559
- TOP2A: marker, IEP PMID:38806610; IEP PMID:26617887 | implicated, IAGP PMID:31797573
- CDKN1A: marker, IEP PMID:23632475
- TERT (telomerase reverse transcriptase): implicated, IAGP PMID:27982019; IAGP PMID:24679952
- SOCS1: marker, IEP PMID:31910343
- PRNP: marker, IEP PMID:39147880
- EZH2: marker, IEP PMID:23300840
- POLE: implicated, IAGP PMID:32433714
- MIR196A2: implicated, IAGP PMID:21617338
- E2F3: implicated, IAGP PMID:27557513
- TK1: marker, IEP PMID:15583816
- CXCR4: marker, IEP PMID:22977534
- BIRC3: implicated, IAGP PMID:32905523 | marker, IEP PMID:20959404; IEP PMID:27737687
- LRP1B (LDL receptor related protein 1B): implicated, IAGP PMID:31164891
- ERBB3: marker, IEP PMID:11789762 | implicated, IMP PMID:20364069
- FHIT: marker, IEP PMID:9850082 | implicated, IAGP PMID:9635574
- EPHX1: marker, IEP PMID:17273734
- MLH1: marker, IEP PMID:32211850; IEP PMID:18370958
- TUBB1: implicated via orthology, IEA based on TUB2 (Sce)
- STAT3: marker, IEP PMID:22977534
- KDM5A: marker, IEP PMID:25162518
- RUNX2: implicated, IDA PMID:30780105
- NRP1: implicated, IAGP PMID:25561764
- TP53 (tumor protein p53): marker, IEP PMID:23632475
- LTA: marker, IEP PMID:9669810
- PTGS2: marker, IEP PMID:20592629 | implicated, IAGP PMID:20016751; IDA PMID:20145019
- TUBB: implicated via orthology, IEA based on TUB2 (Sce)
- RAD21: implicated, IAGP PMID:28977903
- ZFHX3: marker, IEP PMID:23144151 | implicated, IAGP PMID:32653938
- IRS4 (insulin receptor substrate 4): marker, IEP PMID:33894221
- MSH5: implicated, IAGP PMID:28093084
- CCND2: marker, IEP PMID:31253987; IEP PMID:30227870
- VEGFA: marker, IEP PMID:21481963; IEP PMID:22977534
- JUNB: marker, IEP PMID:29895215
- MIR223: marker, IEP PMID:29615147 | implicated, IDA PMID:29615147
- ARPC5: marker, IEP PMID:22089643
- IDH2: implicated, IAGP PMID:25576295
- MAP3K8: marker, IEP PMID:23533274; IEP PMID:28393206
- MIER3: marker, IEP PMID:35117188
- ALB: marker, IEP PMID:23778417
- RELA: implicated, IMP PMID:16287968
- NCOA2: implicated, IAGP PMID:23144319
- CYCS: marker, IEP PMID:25578497 | implicated, IDA PMID:25578497
- PBRM1 (polybromo 1): implicated, IAGP PMID:32195359
- IL7R (interleukin 7 receptor): implicated, IAGP PMID:19505916 | marker, IEP PMID:21159243
- CLPTM1L: implicated, IAGP PMID:24679952
- PRDM14: implicated, IDA PMID:27777637 | marker, IEP PMID:23690269
- SIRT1: marker, IEP PMID:23702379
- SDHA: implicated, IAGP PMID:25576295
- EEF2: marker, IEP PMID:24377563
- CMPK1: implicated, IAGP PMID:21642870
- TTR: marker, IEP PMID:31031974
- CDKN1B: marker, IEP PMID:9500468
- EGR1: marker, IEP PMID:15774784
- AGAP2-AS1: marker, IEP PMID:28617550
- GRP: marker, IEP PMID:30146822
- ABCB1: implicated, IAGP PMID:17534875
- MSH2: marker, IEP PMID:32211850; IEP PMID:16783774; IEP PMID:20145178 | implicated, IAGP PMID:20458443; IAGP PMID:28093084
- FOXP1: marker, IEP PMID:35693292; IEP PMID:22491060 | implicated, IAGP PMID:35693292
- FOXL2: implicated, IDA PMID:23599765
- MAP2K4: implicated, IAGP PMID:26165383
- FOXA2: marker, IEP PMID:26658322
- PTPRB: marker, IEP PMID:27314562 | implicated, IMP PMID:27314562
- SPP1: implicated, IDA PMID:16533775
- MMP7: marker, IEP PMID:19596921
- MIR497: marker, IEP PMID:31115562
- JMJD6: implicated, IMP PMID:41320721
- ADA: marker, IEP PMID:31375946
- MET: marker, IEP PMID:24092988
- SMARCA4: implicated, IAGP PMID:15287030
- APAF1: marker, IEP PMID:28982084
- CASP7: implicated, IAGP PMID:20661084
- AKT3: marker, IEP PMID:19846969
- IKZF2: marker, IEP PMID:26460798
- MANF: implicated, IAGP PMID:8971156
- UGT1A1: implicated, IAGP PMID:16636344
- BAD: implicated, IDA PMID:24092988 | marker, IEP PMID:21918885
- ACVR1B: implicated, IAGP PMID:22586632
- CSF1R: implicated, IAGP PMID:28449811; IMP PMID:27486763 | marker, IEP PMID:24451080; IEP PMID:33428598
- CYP24A1: marker, IEP PMID:17671213; IEP PMID:29250167; IEP PMID:21169243 | implicated, IAGP PMID:23435876; IAGP PMID:29726119; IAGP PMID:25544771; 1 more
- KDM6A: implicated, IMP PMID:32879445
- SFTPB: implicated, IAGP PMID:31016788
- KMT2D: implicated, IAGP PMID:33665490; IAGP PMID:29627316; IAGP PMID:25112956
- TUBB8B: implicated via orthology, IEA based on TUB2 (Sce)
- MIR154: implicated, IDA PMID:30780105
- MKI67: marker, IEP PMID:32276600; IEP PMID:31205511
- KMT2C: implicated, IAGP PMID:33665490
- EGFR: marker, IEP PMID:11789762; IEP PMID:32276600; IEP PMID:31205511; 1 more | implicated, IAGP PMID:15118073; IMP PMID:21439671; IMP PMID:27040853
- XPO1: implicated, IMP PMID:24946002; IMP PMID:31113936
- EGF: implicated, IDA PMID:26927662 | marker, IEP PMID:25992884
- MMP2: marker, IEP PMID:17143501
- BAG6: implicated, IAGP PMID:25884493
- HS3ST2: implicated, IDA PMID:27777637
- IL18: marker, IEP PMID:15955140
- CHI3L1: marker, IEP PMID:20564116
- PAOX: implicated, IAGP PMID:31016788
- PECAM1: marker, IEP PMID:23632475
- SRSF1: marker, IEP PMID:20682707; IEP PMID:23071587
- SPOP: marker, IEP PMID:28927035
- ARID1B: implicated, IAGP PMID:32791957
- FGFR1: implicated, IAGP PMID:23806793
- RUNX1: marker, IEP PMID:26685324
- NAT1 (N-acetyltransferase 1): implicated, IAGP PMID:18258609
- MSH3: implicated, IAGP PMID:28093084
- MIR21: marker, IEP PMID:20956945; IEP PMID:20223231; IEP PMID:26880855; 3 more
- GPX1: marker, IEP PMID:33474835 | implicated, IAGP PMID:19347979
- BAMBI: marker, IEP PMID:20716422
- ARID1A: implicated, IAGP PMID:32791957 | marker, IEP PMID:24566899
- BCL11A: marker, IEP PMID:23758992
- ITGA9 (integrin subunit alpha 9): marker, IEP PMID:22491060
- NF1: marker, IEP PMID:30280776
- RASSF1: implicated, IDA PMID:27777637
- KAT2A (lysine acetyltransferase 2A): marker, IEP PMID:23543735
- GNAQ: marker, IEP PMID:24518087
- TP73: implicated, IAGP PMID:21965272
- TUBB6: implicated via orthology, IEA based on TUB2 (Sce)
- BIRC2: marker, IEP PMID:27737687
- IL1B: implicated, IAGP PMID:16126303
- NUF2: marker, IEP PMID:17079454
- MIR29B1 (microRNA 29b-1): implicated, IDA PMID:23591808
- HNRNPA2B1: marker, IEP PMID:2846790
- SCGB3A2: marker, IEP PMID:20466451
- CASP3 (caspase 3): implicated, IAGP PMID:20661084 | marker, IEP PMID:16231180
- CBLB: implicated, IAGP PMID:29707316; IAGP PMID:26732495
- LTF: implicated, IDA PMID:21532506
- KDR: implicated, IAGP PMID:25561764; IAGP PMID:25975224; IAGP PMID:21724587 | marker, IEP PMID:21481963; IEP PMID:16697074
- XPO5: implicated, IAGP PMID:21799879
- DIABLO: marker, IEP PMID:16231180
- SFTPD: implicated, IDA PMID:20401612
- MMP9: marker, IEP PMID:20704821
- ROBO1: marker via orthology, IEA based on Robo1 (Rno)
- SLC7A5: marker, IEP PMID:21187458; IEP PMID:22110199
- XRCC1: implicated, IAGP PMID:23549037; IAGP PMID:15301704; IAGP PMID:24446315; 7 more
- CBL: implicated, IAGP PMID:20126411
- MIR146A: implicated, IDA PMID:27494902 | marker, IEP PMID:27494902
- EHF: implicated, IMP PMID:41320721
- KDM2A: marker, IEP PMID:24200691 | implicated, IMP PMID:24482232
- FGF9: marker, IEP PMID:31884893
- CA12: implicated, IGI PMID:23910904
- UCA1: marker, IEP PMID:26655272
- MIR671: marker, IEP PMID:30664171
- FAT1: implicated, IAGP PMID:31085721
- TUBB8 (tubulin beta 8 class VIII): implicated via orthology, IEA based on TUB2 (Sce)
- RRM2: marker, IEP PMID:19002265
- VDR: implicated, IAGP PMID:27669215
- MIR493: marker, IEP PMID:28537888
- MIR193A: implicated, IMP PMID:31205511 | marker, IEP PMID:26655272
- AMD1: implicated, IAGP PMID:30650190
- TIMP3: marker, IEP PMID:30233216
- H19: marker, IEP PMID:30280776
- BAX: marker, IEP PMID:23632475
- CUX1: marker, IEP PMID:28405678
- DDR1: implicated, IDA PMID:17299390
- BRCA1: marker, IEP PMID:21575522; IEP PMID:24443257 | implicated, IDA PMID:23128816; IDA PMID:23335114
- UBR5: marker, IEP PMID:29944885
- NORAD: marker, IEP PMID:31059060
- AKT1: marker, IEP PMID:23632475; IEP PMID:32276600
- RUNX3: implicated, IDA PMID:18349282
- TENT5A: implicated, IAGP PMID:25884493
- CALR: marker, IEP PMID:29228584; IEP PMID:26842877
- MAP3K1: implicated, IAGP PMID:21636554
- MAP2K7: implicated, IAGP PMID:27861856
- RORA: marker, IEP PMID:35693292 | implicated, IAGP PMID:35693292
- GSTP1: implicated, IAGP PMID:19174490; IAGP PMID:18258609
- ERCC1: implicated, IAGP PMID:15140544; IAGP PMID:28924235 | marker, IEP PMID:23549037; IEP PMID:16957145; IEP PMID:24443257
- ADAM28: marker, IEP PMID:22354764 | implicated, IDA PMID:21429053
- TYMP (thymidine phosphorylase): implicated, IMP PMID:19671868
- HSPA1B: implicated, IAGP PMID:22037874
- NDC80: marker, IEP PMID:17079454
- CDK4: implicated, IMP PMID:24496383 | marker, IEP PMID:24959380
- BBC3: marker, IEP PMID:23632475
- PLAU: implicated, IAGP PMID:20937265
- MIR484: marker, IEP PMID:28982084 | implicated, IDA PMID:28982084
- MIR665: implicated, IGI PMID:32269632 | marker, IEP PMID:32269632
- ATM: marker, IEP PMID:23632475 | implicated, IAGP PMID:17582598
- BRD7: marker, IEP PMID:22008115
- SLC67A1: marker, IEP PMID:25498886; IEP PMID:22237119
- SMAD3: marker, IEP PMID:25375657
- TAB2: marker, IEP PMID:34551195
- FGFR4: marker, IEP PMID:26045670 | implicated, IAGP PMID:23524567
- ESR1: implicated, IDA PMID:19506903
- CASP6 (caspase 6): marker, IEP PMID:16231180
- ABL1: marker, IEP PMID:26758680
- HIF1A: implicated, IDA PMID:21812995
- E2F1: marker, IEP PMID:23543735; IEP PMID:12237873 | implicated, IDA PMID:28498400; IMP PMID:12358350
- IQSEC1: marker, IEP PMID:22491060
- TES: implicated, IDA PMID:28000866
- SPINK1: marker, IEP PMID:36194314
- STAT5B: marker, IEP PMID:25137041
- BCORL1: marker, IEP PMID:26648304
- SNHG20: implicated, IMP PMID:30780105
- MYD88: marker, IEP PMID:31432177 | implicated, IDA PMID:32010578
- MIR377: marker, IEP PMID:27874949
- TLR9: marker, IEP PMID:15631627
- ITGB1: marker, IEP PMID:28537888
- CCNE1: marker, IEP PMID:11212263
- CDK6: implicated, IDA PMID:23591808 | marker, IEP PMID:27874949
- TNF: implicated, IAGP PMID:19505916 | marker, IEP PMID:9669810
- PTEN: implicated, IAGP PMID:9458098 | marker, IEP PMID:22956424; IEP PMID:20223231
- NCAPH: marker, IEP PMID:32945371

Shown not to apply (4):
- CASP9 : not implicated, IAGP PMID:17285546
- CBLB : not implicated, IAGP PMID:29707316
- CLPTM1L : not implicated, IAGP PMID:24175795; IAGP PMID:27982019
- GC : not implicated, IAGP PMID:27669215

Further genes annotated to more specific terms (97):
- IDH1 (isocitrate dehydrogenase (NADP(+)) 1)
- PTGER2 (prostaglandin E receptor 2)
- MIR9-3 (microRNA 9-3)
- APOC3 (apolipoprotein C3)
- MYC (MYC proto-oncogene, bHLH transcription factor)
- PTK2 (protein tyrosine kinase 2)
- MIR432 (microRNA 432)
- SDC1 (syndecan 1)
- KRAS (KRas proto-oncogene, GTPase)
- GSDMD (gasdermin D)
- PLOD2 (procollagen-lysine,2-oxoglutarate 5-dioxygenase 2)
- CTNNB1 (catenin beta 1)
- MAP2K1 (mitogen-activated protein kinase kinase 1)
- ZPBP2 (zona pellucida binding protein 2)
- ANAPC2 (anaphase promoting complex subunit 2)
- ITGAD (integrin subunit alpha D)
- GJB2 (gap junction protein beta 2)
- XPC (XPC complex subunit, DNA damage recognition and repair factor)
- FUT2 (fucosyltransferase 2 (H blood group))
- ATRX (ATRX chromatin remodeler)
- LECT2 (leukocyte cell derived chemotaxin 2)
- MIR193B (microRNA 193b)
- SLC1A5 (solute carrier family 1 member 5)
- PTCH1 (patched 1)
- ESCO2 (establishment of sister chromatid cohesion N-acetyltransferase 2)
- PDCD1 (programmed cell death 1)
- MAP4K4 (mitogen-activated protein kinase kinase kinase kinase 4)
- EHMT2 (euchromatic histone lysine methyltransferase 2)
- PTPRJ (protein tyrosine phosphatase receptor type J)
- IKZF1 (IKAROS family zinc finger 1)
- PRAME (PRAME nuclear receptor transcriptional regulator)
- GSDMA (gasdermin A)
- GPX3 (glutathione peroxidase 3)
- FUT8 (fucosyltransferase 8)
- BTK (Bruton tyrosine kinase)
- COL10A1 (collagen type X alpha 1 chain)
- CDC73 (cell division cycle 73)
- ERBB4 (erb-b2 receptor tyrosine kinase 4)
- AMPD1 (adenosine monophosphate deaminase 1)
- HSP90B1 (heat shock protein 90 beta family member 1)
- ERGIC3 (ERGIC and golgi 3)
- HOXB7 (homeobox B7)
- BSG (basigin (Ok blood group))
- FUBP1 (far upstream element binding protein 1)
- DPT (dermatopontin)
- EEF2K (eukaryotic elongation factor 2 kinase)
- SULT1A1 (sulfotransferase family 1A member 1)
- ERBB2 (erb-b2 receptor tyrosine kinase 2)
- SETD2 (SET domain containing 2, histone lysine methyltransferase)
- SYT13 (synaptotagmin 13)
- ALX4 (ALX homeobox 4)
- PRDM1 (PR/SET domain 1)
- MIR210 (microRNA 210)
- GSDMC (gasdermin C)
- COL6A5 (collagen type VI alpha 5 chain)
- GSDME (gasdermin E)
- IL1R2 (interleukin 1 receptor type 2)
- RBM10 (RNA binding motif protein 10)
- MUC4 (mucin 4, cell surface associated)
- CBX5 (chromobox 5)
- CHD4 (chromodomain helicase DNA binding protein 4)
- AZGP1 (alpha-2-glycoprotein 1, zinc-binding)
- CYP1B1 (cytochrome P450 family 1 subfamily B member 1)
- MIR3662 (microRNA 3662)
- AXIN2 (axin 2)
- GSDMB (gasdermin B)
- SNRPB (small nuclear ribonucleoprotein polypeptides B and B1)
- AKR1A1 (aldo-keto reductase family 1 member A1)
- SNRPE (small nuclear ribonucleoprotein polypeptide E)
- SRC (SRC proto-oncogene, non-receptor tyrosine kinase)
- CBX7 (chromobox 7)
- PTPN13 (protein tyrosine phosphatase non-receptor type 13)
- TNS1 (tensin 1)
- POU6F1 (POU class 6 homeobox 1)
- CDH1 (cadherin 1)
- SERPINA3 (serpin family A member 3)
- FES (FES proto-oncogene, tyrosine kinase)
- MIR127 (microRNA 127)
- CADM1 (cell adhesion molecule 1)
- MIR20A (microRNA 20a)
- BHLHE41 (basic helix-loop-helix family member e41)
- MUC1 (mucin 1, cell surface associated)
- MIR944 (microRNA 944)
- FAS (Fas cell surface death receptor)
- DUSP6 (dual specificity phosphatase 6)
- NELL2 (neural EGFL like 2)
- IGF2R (insulin like growth factor 2 receptor)
- PIK3R1 (phosphoinositide-3-kinase regulatory subunit 1)
- DAXX (death domain associated protein)
- DUSP26 (dual specificity phosphatase 26)
- CD44 (CD44 molecule (IN blood group))
- EMSY (EMSY transcriptional repressor, BRCA2 interacting)
- DNMT3B (DNA methyltransferase 3 beta)
- JUN (Jun proto-oncogene, AP-1 transcription factor subunit)
- ABCE1 (ATP binding cassette subfamily E member 1)
- TRAF4 (TNF receptor associated factor 4)
- EMX2 (empty spiracles homeobox 2)
